# regulation of phosphatidylinositol dephosphorylation

Organism: Gallus gallus
Source: Gene Ontology annotations
Aspect: biological process
Evidence codes: IEA electronic annotation

Any process that modulates the frequency, rate or extent of the chemical reaction involving the removal of one or more phosphate groups from a phosphatidylinositol.

Genes annotated directly (1):
- MTMR2 (myotubularin related protein 2): involved in, IEA

Identifier: GO:0060304
Synonyms: regulation of phosphoinositide dephosphorylation
Parent terms: is a regulation of dephosphorylation; is a regulation of macromolecule metabolic process; is a regulation of phospholipid metabolic process
Regulates: regulates phosphatidylinositol dephosphorylation
